# GOBP_NUCLEOSIDE_BIOSYNTHETIC_PROCESS

Organism: Homo sapiens
Source: MSigDB 2026.2.Hs, GO biological process

nucleoside biosynthetic process

Members (17):
ADA, ADA2, ADK, CAD, CDA, DCTD, DHFR2, DNPH1, DTYMK, HPRT1, MAPDA, PGM2, PRTFDC1, QNG1, TK1, TK2, UCKL1

Exact source: GO:0009163
